Organism: Homo sapiens
Source: ChEA3 tissue library, skin
Content: genes co-expressed with the factor in samples of this tissue

Co-expressed genes (300):
PLA2G4F, GATA3, CDHR1, FOXN1, CASZ1, RAPGEFL1, LTB4R, FGFR3, TACC2, EMP2, SH3RF2, ZNF750, KRT10, LRP4, CHP2, ALDH3A2, PDZD2, EPHB6, DAAM1, CYP4F12, ANKRD35, ZNF652, TRIM29, DUOX1, BICDL1,
PLA2G4E, IL22RA1, GSDMC, RIC3, TRPV6, LAMB4, BNIPL, CD207, VAV3, EVPL, ZBTB7C, VIPR1, ATP6V1C2, EXPH5, PTPN3, SACK1C, CASP14, WNT3, SACK1F, LY6D, NFATC3, C1orf21, BCL6, GULOP, CCDC3,
EEF2K, ARHGAP40, ARHGAP32, ALDH2, TINCR, FAM107A, IL34, HLF, RXRA, ATG16L2, PPP1R13B, IFFO2, PIK3C2B, IL17RE, IL20RA, CES4A, WFDC5, CDC42BPG, NOD2, KLF8, DSC3, GGT6, GRHL1, KLK1, CERS3,
CALCOCO1, ANO9, CXCL14, WNT4, CEBPA, PPP2R2C, GRHL3, PAK6, RORC, PKP1, CA12, SDR42E1, ACER1, DLG2, ANK3, GPR157, CELSR2, MYH14, HLA-DQB2, CCDC120, SPTBN2, POF1B, MEF2A, PLEKHN1, HR,
FGFR2, RREB1, DEGS1, PNPLA7, HS3ST6, DSC1, PGLYRP3, TTC22, PARD6G, GPLD1, DCST2, IMPA2, PALMD, RDH12, LY6G6C, LYPD3, NECTIN4, TNFRSF25, DMKN, FOXN3, KLK11, ASPG, PPP1R13L, ALOXE3, PHYHIP,
ALDH3B2, EPN2, BSPRY, MAP3K6, ANKRD22, DEGS2, COBL, DLX3, PLEKHG5, EGLN3, ACVR1B, JMJD7-PLA2G4B, UNC93A, THEM5, AC138647.1, PNRC1, CLDN1, TMEM184A, ATG9B, ABLIM1, ABCA12, GRHL2, MUC15, FHIP1A, HIVEP3,
CCL27, TIAM1, ARHGEF4, SLC16A10, MRTFB, PNPLA1, RALGAPA2, PARD3, RP11-486B10.4, ESPN, PIK3C2G, KRT1, KRT73, NDRG2, LGALSL, NBEAL2, ATP13A4, DUOXA1, MAPKBP1, TGM5, GAREM1, GCSAM, CYP26B1, MAST4, TET2,
EPHX3, MFSD2A, SRSF5, C6orf132, VPS13D, SLC5A1, CAMSAP3, POU3F1, ARHGEF37, NEBL, CRY2, HOOK2, BDH1, NIPAL2, TP53AIP1, NOTCH3, IL36R, KLF4, DAPL1, LTB4R2, AC004386.4, SEMA4A, SACK1B, DSP, RP11-43P5.1,
EXOC6B, AQP3, KIAA1671, GPR85, SCEL, ACP3, KPLCE, DSG1, TET3, SLC46A2, MYCL, RDH13, PDGFA, ALOX12B, SERPINA12, ESYT3, UBTFL9, VAMP2, MTHFD2P1, DPP6, RP11-113I24.1, BICDL2, MAPK13, KRT2, KCNK7,
EPHX2, OSBPL2, KLF3, CYP4F22, KIFC2, SEPTIN5, AHDC1, YBX3, GABRE, GSDMA, PPL, TXNIP, D2HGDH, CHST5, TNFRSF18, CELF4, GAB1, ZBTB7B, SYTL1, RNASEH2B, PPFIBP2, TMEM154, AGO4, RAPGEF5, CTNND1,
PTK2B, NKD1, BCDIN3D, GBP1P1, PCSK6, GRIFIN, LONRF1, ESRP2, RALGDS, TPPP, CARD14, PLB1, LMO3, LIPN, PERP, HPGDS, IL37, CLIP1, BCL11A, EGR3, FAT2, GPRIN2, LSP1, CAMK1D, PLXDC2,
KCTD15, PTGER3, PATJ, FBXL17, ACAP3, PCNX2, CIDEB, KREMEN1, ECHDC2, PLA2G4B, RP11-666F17.2, GOLGA7B, LCE2B, PER2, DCUN1D3, CDON, EFNA3, NIPAL4, HOPX, PAK3, KCTD1, FCGBP, TGM6, SGPP2, CD34

Transcription factor: POU2F3 (POU class 2 homeobox 3)
